# transcription regulator inhibitor activity

Organism: Drosophila melanogaster
Source: Gene Ontology annotations
Aspect: molecular function
Evidence codes: IBA biological aspect of ancestor; IDA direct assay; IPI physical interaction

A molecular function regulator that inhibits the activity of a transcription regulator via direct binding and/or post-translational modification.

Genes annotated directly (6):
- asRNA:CR11538 (antisense RNA:CR11538): enables, IDA (has input dl; part of negative regulation of Toll signaling pathway; has input Dif) PMID:34576280
- Dad (Daughters against dpp): enables, IBA
- Su(var)2-10 (Suppressor of variegation 2-10): enables, IBA
- tai (taiman): enables, IDA (has input ci; part of negative regulation of smoothened signaling pathway) PMID:39531503
- CG17168 (uncharacterized protein): enables, IBA
- mTerf5 (mitochondrial transcription termination factor 5): enables, IPI with mTTF (part of termination of mitochondrial transcription; occurs in mitochondrion; directly negatively regulates sequence-specific double-stranded DNA binding) PMID:22784680

Identifier: GO:0140416
Parent terms: is a molecular function inhibitor activity
